Organism: Mus musculus
Source: miEAA, miRWalk GO mature

microRNAs (10):
- mmu-miR-758-3p
- mmu-miR-181a-5p
- mmu-miR-425-5p
- mmu-miR-301b-3p
- mmu-miR-340-5p
- mmu-miR-19b-3p
- mmu-miR-17-5p
- mmu-miR-149-5p
- mmu-miR-451a
- mmu-miR-24-3p

microRNA set: GO0008140 camp response element binding protein binding
